# cardiomyopathy

Organism: Saccharomyces cerevisiae S288C
Source: Alliance of Genome Resources disease annotations
Evidence codes: IEA electronic annotation; IMP mutant phenotype; ISS sequence or structural similarity

A heart disease and a myopathy that is characterized by deterioration of the function of the heart muscle.

Associated genes (92):
- AAC1 (ADP/ATP carrier protein AAC1): marker via orthology, IEA based on Slc25a4 (Rno)
- AAC3 (ADP/ATP carrier protein AAC3): marker via orthology, IEA based on Slc25a4 (Rno)
- AAH1 (adenine deaminase): implicated via orthology, IEA based on Ada (Rno)
- AAT2 (aspartate transaminase AAT2): marker via orthology, IEA based on Got1 (Rno)
- ABF2 (DNA-binding protein ABF2): implicated via orthology, IEA based on Hmgb1 (Rno)
- ATG8 (ubiquitin-like protein ATG8): marker via orthology, IEA based on Map1lc3a (Rno)
- ATP16 (F1F0 ATP synthase subunit delta): marker via orthology, IEA based on Atp5f1d (Rno)
- ATP2 (F1F0 ATP synthase subunit beta): marker via orthology, IEA based on Atp5f1b (Rno)
- BDF1 (chromatin-binding protein BDF1): marker via orthology, IEA based on Brd4 (Rno)
- BDF2 (Bdf2p): marker via orthology, IEA based on Brd4 (Rno)
- BNI4 (Bni4p): marker via orthology, IEA based on PHACTR1 (Hsa)
- CCC2 (Cu(2+)-transporting P-type ATPase CCC2): implicated via orthology, IEA based on Atp7a (Rno)
- CMP2 (calcineurin catalytic subunit A): implicated via orthology, IEA based on Pp2B-14D (Dme)
- CNA1 (calcineurin catalytic subunit A): implicated via orthology, IEA based on Pp2B-14D (Dme)
- COA6 (Coa6p): implicated, IMP PMID:25959673; ISS based on COA6 (Hsa) PMID:25959673
- COF1 (cofilin): marker via orthology, IEA based on Cfl1 (Rno)
- CTA1 (catalase A): marker via orthology, IEA based on Cat (Rno)
- CTR2 (low-affinity Cu transporter): implicated via orthology, IEA based on Ctr1A (Dme)
- CTS2 (putative chitinase): marker via orthology, IEA based on Chit1 (Rno)
- CTT1 (catalase T): marker via orthology, IEA based on Cat (Rno)
- EST2 (telomerase reverse transcriptase): marker via orthology, IEA based on Tert (Rno)
- EUG1 (protein disulfide isomerase EUG1): marker via orthology, IEA based on Pdia3 (Rno)
- FAA2 (medium-chain fatty acid-CoA ligase FAA2): implicated via orthology, IEA based on Acsl1 (Mmu)
- FPR1 (peptidylprolyl isomerase FPR1): marker via orthology, IEA based on Fkbp1b (Rno)
- FRE7 (putative ferric-chelate reductase): marker via orthology, IEA based on Nox1 (Rno)
- FUS3 (mitogen-activated serine/threonine-protein kinase FUS3): marker via orthology, IEA based on Mapk3 (Rno) | implicated via orthology, IEA based on Mapk1 (Rno), Mapk3 (Rno)
- FZF1 (Fzf1p): implicated via orthology, IEA based on Klf15 (Dme)
- FZO1 (mitofusin): marker via orthology, IEA based on Mfn2 (Rno)
- GCN5 (histone acetyltransferase GCN5): implicated via orthology, IEA based on Gcn5 (Dme)
- GDB1 (bifunctional 4-alpha-glucanotransferase/amylo-alpha-1,6-glucosidase): implicated via orthology, IEA based on Agl (Rno)
- GLR1 (glutathione-disulfide reductase GLR1): marker via orthology, IEA based on Gsr (Rno)
- GPA1 (guanine nucleotide-binding protein subunit alpha): marker via orthology, IEA based on Gnai2 (Rno)
- GPA2 (guanine nucleotide-binding protein subunit alpha): marker via orthology, IEA based on Gnai2 (Rno)
- HER2 (glutamyl-tRNA(Gln) amidotransferase subunit HER2): implicated, ISS based on QRSL1 (Hsa) PMID:30283131
- HMX1 (Hmx1p): marker via orthology, IEA based on Hmox1 (Rno) | implicated via orthology, IEA based on HMOX1 (Hsa), Hmox1 (Rno)
- HOG1 (mitogen-activated protein kinase HOG1): marker via orthology, IEA based on Mapk8 (Rno)
- HOS2 (histone deacetylase HOS2): implicated via orthology, IEA based on HDAC3 (Dme)
- HSC82 (Hsp90 family chaperone HSC82): marker via orthology, IEA based on Hsp90aa1 (Rno)
- HSP82 (Hsp90 family chaperone HSP82): marker via orthology, IEA based on Hsp90aa1 (Rno)
- HTA1 (histone H2A): implicated via orthology, IEA based on H2ax (Rno)
- IZH1 (PAQR-type receptor): marker via orthology, IEA based on Adipor1 (Rno)
- IZH2 (PAQR-type receptor): marker via orthology, IEA based on Adipor1 (Rno)
- IZH3 (Izh3p): marker via orthology, IEA based on Adipor1 (Rno)
- KAR2 (Hsp70 family ATPase KAR2): marker via orthology, IEA based on Hspa5 (Rno)
- KSS1 (mitogen-activated serine/threonine-protein kinase KSS1): implicated via orthology, IEA based on Mapk1 (Rno), Mapk3 (Rno) | marker via orthology, IEA based on Mapk3 (Rno)
- LCB4 (sphinganine kinase LCB4): implicated via orthology, IEA based on Sk1 (Dme), Sk2 (Dme)
- LCB5 (sphinganine kinase LCB5): implicated via orthology, IEA based on Sk1 (Dme), Sk2 (Dme)
- MCM1 (transcription factor MCM1): implicated via orthology, IEA based on SRF (Hsa)
- MIP1 (DNA-directed DNA polymerase gamma MIP1): implicated via orthology, IEA based on POLG (Hsa)
- MLC1 (Mlc1p): implicated via orthology, IEA based on MYL4 (Hsa); IEA based on MYL4 (Hsa), Myl4 (Rno)
- MRK1 (putative serine/threonine protein kinase MRK1): implicated via orthology, IEA based on Gsk3b (Rno)
- MYO1 (myosin 1): implicated via orthology, IEA based on MYH7 (Hsa), Mhc (Dme)
- NSR1 (Nsr1p): marker via orthology, IEA based on Nucleolin (Rno)
- PDI1 (protein disulfide isomerase PDI1): marker via orthology, IEA based on Pdia3 (Rno)
- PET112 (glutamyl-tRNA(Gln) amidotransferase subunit PET112): implicated, IMP PMID:30283131; ISS based on GATB (Hsa) PMID:30283131
- PET9 (ADP/ATP carrier protein PET9): marker via orthology, IEA based on Slc25a4 (Rno)
- PFY1 (profilin): implicated via orthology, IEA based on chic (Dme)
- PKC1 (protein kinase C): marker via orthology, IEA based on Prkcd (Rno) | implicated via orthology, IEA based on Prkcb (Rno)
- PLC1 (phosphatidylinositol phospholipase C): implicated via orthology, IEA based on Plcd1 (Rno)
- PMT4 (dolichyl-phosphate-mannose-protein mannosyltransferase): implicated via orthology, IEA based on POMT1 (Hsa)
- POL30 (proliferating cell nuclear antigen): marker via orthology, IEA based on Pcna (Rno)
- RAD51 (recombinase RAD51): implicated via orthology, IEA based on Rad51 (Rno)
- RAS1 (Ras family GTPase RAS1): implicated via orthology, IEA based on Ras85D (Dme)
- RAS2 (Ras family GTPase RAS2): implicated via orthology, IEA based on Ras85D (Dme)
- RHO1 (Rho family GTPase RHO1): marker via orthology, IEA based on Rhoa (Rno)
- RIM11 (serine/threonine protein kinase RIM11): implicated via orthology, IEA based on Gsk3b (Rno)
- RSR1 (Ras family GTPase RSR1): implicated via orthology, IEA based on Rap1a (Rno)
- SCH9 (serine/threonine protein kinase SCH9): implicated via orthology, IEA based on Akt1 (Rno)
- SCO2 (putative thioredoxin peroxidase SCO2): implicated, IMP PMID:30038027; ISS based on SCO2 (Hsa) PMID:30038027
- SDH1 (succinate dehydrogenase flavoprotein subunit SDH1): implicated, IMP PMID:28724664; ISS based on SDHA (Hsa) PMID:28724664
- SNF1 (AMP-activated serine/threonine-protein kinase catalytic subunit SNF1): marker via orthology, IEA based on Prkaa2 (Rno)
- SOD1 (superoxide dismutase SOD1): implicated via orthology, IEA based on SOD1 (Hsa), Sod1 (Rno)
- SOD2 (superoxide dismutase SOD2): implicated via orthology, IEA based on SOD2 (Hsa)
- SOR1 (L-iditol 2-dehydrogenase SOR1): marker via orthology, IEA based on Sord (Rno)
- SOR2 (L-iditol 2-dehydrogenase SOR2): marker via orthology, IEA based on Sord (Rno)
- SPO14 (phospholipase D): implicated via orthology, IEA based on Pld2 (Rno)
- SRC1 (Src1p): implicated via orthology, IEA based on Lemd2 (Mmu)
- SSA1 (Hsp70 family ATPase SSA1): marker via orthology, IEA based on Hspa1b (Rno)
- SSA2 (Hsp70 family chaperone SSA2): marker via orthology, IEA based on Hspa1b (Rno)
- SSA3 (Hsp70 family ATPase SSA3): marker via orthology, IEA based on Hspa1b (Rno)
- SSA4 (Hsp70 family chaperone SSA4): marker via orthology, IEA based on Hspa1b (Rno)
- TAZ1 (lysophosphatidylcholine acyltransferase): implicated via orthology, IEA based on Tafazzin (Mmu)
- TDH1 (glyceraldehyde-3-phosphate dehydrogenase (phosphorylating) TDH1): marker via orthology, IEA based on Gapdh (Rno)
- TDH2 (glyceraldehyde-3-phosphate dehydrogenase (phosphorylating) TDH2): marker via orthology, IEA based on Gapdh (Rno)
- TDH3 (glyceraldehyde-3-phosphate dehydrogenase (phosphorylating) TDH3): marker via orthology, IEA based on Gapdh (Rno)
- TRZ1 (tRNase Z): implicated via orthology, IEA based on RNaseZ (Dme)
- VMA6 (H(+)-transporting V0 sector ATPase subunit d): implicated via orthology, IEA based on Atp6v0d1 (Mmu)
- VPS30 (beclin 1): implicated via orthology, IEA based on Becn1 (Rno)
- VPS73 (putative sugar transporter): marker via orthology, IEA based on Slc2a1 (Rno), Slc2a4 (Rno)
- VVS1 (Vvs1p): marker via orthology, IEA based on Slc2a1 (Rno), Slc2a4 (Rno)
- XYL2 (D-xylulose reductase XYL2): marker via orthology, IEA based on Sord (Rno)
- YFH1 (ferroxidase): implicated via orthology, IEA based on FXN (Hsa)

Further genes annotated to more specific terms (99):
- ACT1 (actin)
- AIP1 (Aip1p)
- ATP6 (F1F0 ATP synthase subunit a)
- BMH1 (14-3-3 family protein BMH1)
- BMH2 (14-3-3 family protein BMH2)
- BNI1 (formin BNI1)
- BNR1 (formin BNR1)
- CAB2 (phosphopantothenate--cysteine ligase CAB2)
- CAB3 (phosphopantothenoylcysteine decarboxylase complex subunit CAB3)
- CCH1 (calcium channel protein CCH1)
- CCT3 (chaperonin-containing T-complex subunit CCT3)
- CCT4 (chaperonin-containing T-complex subunit CCT4)
- CCT5 (chaperonin-containing T-complex subunit CCT5)
- CCT6 (chaperonin-containing T-complex subunit CCT6)
- CCT7 (chaperonin-containing T-complex subunit CCT7)
- CIT1 (citrate (Si)-synthase CIT1)
- CIT2 (citrate (Si)-synthase CIT2)
- CIT3 (citrate (Si)-synthase CIT3)
- CMD1 (calmodulin)
- CNB1 (calcineurin regulatory subunit B)
- COX12 (cytochrome c oxidase subunit VIb)
- COX15 (Cox15p)
- CSL4 (exosome non-catalytic core subunit CSL4)
- DIE2 (dolichyl-P-Glc:Glc(2)Man(9)GlcNAc(2)-PP-dolichol alpha-1,2- glucosyltransferase)
- DNM1 (dynamin-related GTPase DNM1)
- DOT1 (histone methyltransferase DOT1)
- FBP26 (fructose-2,6-bisphosphatase)
- FOL2 (GTP cyclohydrolase I)
- GAT1 (Gat1p)
- GET3 (guanine nucleotide exchange factor GET3)
- GTR2 (Gtr2p)
- GZF3 (Gzf3p)
- HST1 (histone deacetylase HST1)
- KGD1 (alpha-ketoglutarate dehydrogenase KGD1)
- LRG1 (GTPase-activating protein LRG1)
- MDJ2 (Mdj2p)
- MLC2 (Mlc2p)
- MNN14 (Mnn14p)
- MNN4 (Mnn4p)
- MRP4 (mitochondrial 37S ribosomal protein uS2m MRP4)
- MRPS12 (mitochondrial 37S ribosomal protein uS12m MRPS12)
- NHP10 (Nhp10p)
- NMA1 (nicotinamide-nucleotide adenylyltransferase NMA1)
- NMA2 (nicotinamide-nucleotide adenylyltransferase NMA2)
- OLE1 (stearoyl-CoA 9-desaturase)
- PAM18 (Pam18p)
- PDE2 (3',5'-cyclic-nucleotide phosphodiesterase PDE2)
- PET191 (Pet191p)
- PHO84 (phosphate transporter PHO84)
- PPA2 (inorganic diphosphatase PPA2)
- RLM1 (Rlm1p)
- RPL28 (60S ribosomal protein uL15 RPL28)
- RPL3 (60S ribosomal protein uL3 RPL3)
- RPL5 (60S ribosomal protein uL18 RPL5)
- RPP1A (ribosomal protein P1 RPP1A)
- RPP1B (ribosomal protein P1 RPP1B)
- RPS0A (40S ribosomal protein uS2 RPS0A)
- RPS0B (40S ribosomal protein uS2 RPS0B)
- RPS13 (40S ribosomal protein uS15 RPS13)
- RPS17A (40S ribosomal protein eS17 RPS17A)
- RPS17B (40S ribosomal protein eS17 RPS17B)
- RPS1A (40S ribosomal protein eS1 RPS1A)
- RPS1B (40S ribosomal protein eS1 RPS1B)
- RPS22A (40S ribosomal protein uS8 RPS22A)
- RPS22B (40S ribosomal protein uS8 RPS22B)
- RPS3 (40S ribosomal protein uS3 RPS3)
- RPS5 (40S ribosomal protein uS7 RPS5)
- RPS6A (40S ribosomal protein eS6 RPS6A)
- RPS6B (40S ribosomal protein eS6 RPS6B)
- RSM27 (mitochondrial 37S ribosomal protein mS33 RSM27)
- RTF1 (RNA polymerase-associated protein)
- SCO1 (Cu-binding protein SCO1)
- SDH4 (succinate dehydrogenase membrane anchor subunit SDH4)
- SDH8 (Sdh8p)
- SDH9 (succinate dehydrogenase SDH9)
- SHM2 (glycine hydroxymethyltransferase SHM2)
- SIR2 (NAD-dependent histone deacetylase SIR2)
- SIS2 (phosphopantothenoylcysteine decarboxylase complex subunit SIS2)
- SMP1 (Smp1p)
- SMY1 (Smy1p)
- SNF4 (AMP-activated serine/threonine-protein kinase regulatory subunit SNF4)
- SRV2 (adenylate cyclase-binding protein)
- SSN3 (cyclin-dependent serine/threonine protein kinase SSN3)
- TEF2 (translation elongation factor EF-1 alpha)
- TPM1 (tropomyosin TPM1)
- TRM5 (tRNA (guanine) methyltransferase)
- TRX1 (thioredoxin TRX1)
- TRX2 (thioredoxin TRX2)
- TRX3 (Trx3p)
- UBC9 (E2 SUMO-conjugating protein UBC9)
- VHS3 (phosphopantothenoylcysteine decarboxylase complex subunit VHS3)
- VMR1 (putative ATP-binding cassette multidrug transporter VMR1)
- YBT1 (bile acid-transporting ATPase YBT1)
- YFR006W (putative Xaa-Pro dipeptidase)
- YME1 (i-AAA protease YME1)
- YNR064C (epoxide hydrolase)
- YPK3 (putative protein kinase YPK3)
- YPT1 (Rab family GTPase YPT1)
- YRB1 (Ran GTPase-binding protein YRB1)

Identifier: DOID:0050700
Synonyms: cardiomyopathies; cardiomyopathy with or without skeletal myopathy; Myocardial Disease; Myocardial Diseases; Myocardiopathies; Myocardiopathy
Parent terms: is a heart disease
Child terms with annotated genes: intrinsic cardiomyopathy (113); neurodevelopmental disorder with cardiomyopathy, spasticity, and brain abnormalities (1); mitochondrial DNA depletion syndrome 12a (3); Sengers syndrome (1); mitochondrial DNA depletion syndrome 12b (3); endocardial fibroelastosis (4); Kearns-Sayre syndrome (1); systemic primary carnitine deficiency disease (1); extrinsic cardiomyopathy (15); myocarditis (11)
